positive regulation of establishment of protein localization to telomere
Homo sapiens, Gene Ontology annotations

Any process that activates or increases the frequency, rate or extent of establishment of protein localization to telomere.

Identifier: GO:1904851
Synonyms: positive regulation of establishment of protein localisation to telomere; positive regulation of establishment of protein localization to chromosome, telomeric region; up regulation of establishment of protein localisation to telomere; up regulation of establishment of protein localization to chromosome, telomeric region; up regulation of establishment of protein localization to telomere; up-regulation of establishment of protein localisation to telomere
Parent terms: is a regulation of establishment of protein localization to telomere; is a positive regulation of establishment of protein localization
Regulates: positively regulates establishment of protein localization to telomere
Aspect: biological process
Evidence codes: IMP mutant phenotype

Genes annotated directly (3):
- WRAP53 (WD repeat containing antisense to TP53): involved in, IMP (causally upstream of positive regulation of telomere maintenance via telomerase; has input telomerase holoenzyme complex) PMID:25467444
- TCP1 (t-complex 1): acts upstream of, IMP (has input TERT; part of positive regulation of telomere maintenance via telomerase) PMID:25467444
- CCT6A (chaperonin containing TCP1 subunit 6A): acts upstream of, IMP (has input TERT; part of positive regulation of telomere maintenance via telomerase) PMID:25467444
